GO term: N-acetylmuramoyl-L-alanine amidase activity
Species: Sus scrofa
Database: Gene Ontology annotations
Description: Catalysis of the hydrolysis of the link between N-acetylmuramoyl residues and L-amino acid residues in certain bacterial cell-wall glycopeptides.
Identifier: GO:0008745
Parent terms: is a hydrolase activity, acting on carbon-nitrogen (but not peptide) bonds, in linear amides; is a peptidoglycan muralytic activity
Aspect: molecular function
Evidence codes: IBA biological aspect of ancestor; IEA electronic annotation

Genes annotated directly (4):
- PGLYRP1 (peptidoglycan recognition protein 1): enables, IEA; IBA
- PGLYRP2 (peptidoglycan recognition protein 2): enables, IEA; IBA
- PGLYRP3 (peptidoglycan recognition protein 3): enables, IEA; IBA
- PGLYRP4 (peptidoglycan recognition protein 4): enables, IEA
